# LARP1

Organism: Homo sapiens
Source: Enrichr library Enrichr Submissions TF-Gene Coocurrence
Set type: genes that most often occur with a transcription factor in gene lists submitted by users
Resource: http://amp.pharm.mssm.edu/Enrichr

Genes (299):
ABCF1 ACLY ACTB ACTG1 ACTN1 ACTN4 ADAR AHNAK ALDOA ANXA2 ARID1A ATP1A1 ATP2A2 ATP5F1B ATXN2L AURKB BCLAF1 BHLHE40 C1QBP CANX CAPRIN1 CCT2 CCT3 CCT5 CCT6A
CCT7 CELSR1 CFL1 CHD4 CLIC4 CLTC CNBP CNOT1 CSDE1 CTDSP2 CTNNB1 CTPS1 DDR2 DDX17 DDX21 DDX3X DDX5 DHX15 DHX9 DKC1 DNAJA1 DNMT1 DNPEP DPYSL2 DYNC1H1
EEF1A1 EEF1D EEF1G EEF2 EIF1 EIF2S2 EIF3A EIF3B EIF3D EIF3E EIF4A1 EIF4B EIF4G1 EIF4G2 EIF5 EIF5A EIF5B ENO1 EPRS1 ETF1 FAM120A FASN FBL FLNA FLNB
FTH1 FUBP1 FUS G3BP1 G3BP2 GAPDH GARS1 GNAS GPI GTF2I GTPBP4 HDGF HDLBP HMGA1 HNRNPA0 HNRNPA1 HNRNPA2B1 HNRNPA3 HNRNPAB HNRNPC HNRNPD HNRNPF HNRNPH1 HNRNPK HNRNPL
HNRNPM HNRNPU HNRNPUL1 HOOK1 HOOK2 HSP90AA1 HSP90AB1 HSP90B1 HSPA4 HSPA5 HSPA8 HSPA9 HSPB1 HSPD1 HSPH1 HUWE1 IARS1 ILF3 IPO5 IPO7 IRF2BP2 ITM2C JUN KHSRP KIF5B
KPNA2 KPNB1 LARP4B LASP1 LDHA LMNA LMNB1 LRIG1 LRRFIP1 MACF1 MAP1B MAP4 MARCKS MAT2A MATR3 MCM2 MCM3 MKI67 MRPS12 MRPS7 MTDH MYBBP1A MYC MYH9 NACA
NAP1L1 NCOA3 NCOR2 NOLC1 NONO NOP2 NOP56 NOP58 NPM1 NSUN2 NUCKS1 NUCLEOLIN NUFIP2 P4HB PA2G4 PABPC1 PABPC4 PARP1 PCBP1 PCBP2 PDPK1 PFN1 PGK1 PITRM1 PKM
PLEC POLR1B POLR1G POLR2A PPIA PRDX1 PRNP PRPF8 PRRC2A PRRC2B PRRC2C PSMD1 PTBP1 PTGES3 PTMA PUM1 PXDN RACK1 RAD23B RAN RANBP2 RBM39 RCC2 RPL10A RPL12
RPL13 RPL13A RPL14 RPL18 RPL19 RPL24 RPL27 RPL27A RPL28 RPL3 RPL4 RPL5 RPL6 RPL7A RPL8 RPLP0 RPS10 RPS11 RPS13 RPS14 RPS19 RPS2 RPS20 RPS23 RPS24
RPS26 RPS3 RPS5 RPS6 RPS8 RPS9 RPSA RRBP1 RSL1D1 RTN4 SERBP1 SET SF3B1 SF3B3 SFPQ SLC38A1 SLC38A2 SLC3A2 SLC7A5 SMARCA4 SMARCC1 SND1 SON SPEN SPTAN1
SPTBN1 SQSTM1 SRCAP SRRM1 SRRM2 SRSF1 SRSF2 SRSF3 SRSF6 SRSF7 SSRP1 STIP1 STMN1 SYNCRIP TCOF1 TCP1 TFRC THRAP3 TJP1 TMPO TNPO1 TNRC6B TOP1 TOP2A TRA2B
TRAF3 TRIM28 TUBA1B TUBA1C TUBB TUBB4B U2AF2 UBA1 UBAP2L UBC UBR4 USP10 VCL VCP VDAC1 VIM WNK1 XPO1 YBX1 YBX3 YWHAE YWHAG YWHAZ ZFP36L1
